Transcription factor: Ezh1 (enhancer of zeste 1 polycomb repressive complex 2 subunit)
Organism: Mus musculus
Source: TFLink, small- and large-scale evidence (part 1 of 2)

Targets (5295):
Tmem248, Cybc1, Slc15a3, Frs3, Nphp3, Gadd45g, Taok1, Zfp65, Trappc13, Adamts19, Sgk2, Eftud2, Ncs1, Satb1, Gosr1, Dimt1, Prkar2b, Rnf187, Krt7, Nudcd3, Scx, Gm19426, Rspry1, Vav3, Ufc1,
Mme, Ubtd1, Ogt, Tbc1d32, Tbcc, Tmem120b, Ercc5, Flvcr2, Tkt, H2ac6, Rps5, Psmb1, Stau1, Tcf7l2, Ercc3, Lmo2, Fgfr1op2, Pofut2, Micall2, Med24, Ddhd1, Ogg1, Notch4, Zfp13, Tcf12,
Cspp1, Polr3g, Amdhd1, Smarce1, Pnpo, Grm2, Zbtb21, Pdcd2, Mylk3, S100a16, Cdipt, Golga5, Rbm33, Orai2, Pou4f1, Ssrp1, Ccnj, Ankrd17, Bhlhe41, 2700049A03Rik, Rars2, Adnp, Adcy9, Rpl26, Ufsp2,
Bop1, Efna5, Mief1, Tpi1, Trps1, Mmaa, Gm10717, Auts2, Etfdh, Myl1, Btaf1, Arpc5l, Sac3d1, Aaas, Scmh1, Ccdc63, Tamm41, Kdm1b, Ewsr1, Traf4, Colec12, Polr1d, Vmn1r54, Scnm1, Rhobtb1,
Mrpl52, Rnf166, Nek2, Tgfb3, Fbxl17, Gramd1b, Lamp1, Ergic1, Sec61b, Dact3, Dmbt1, Ctps1, Pi4kb, Atp6v0b, Igf2, Kcnk9, Ddt, Dlg3, Or9s27, Pex12, Pik3r3, Rnf220, Wdr31, Ank2, Rnf19a,
Ttc9, Clhc1, Bap1, Rnf103, Tfpt, Fbxw8, Mapk6, Fem1a, Kdm5c, Sec22c, Arid2, Trp53, Tesc, Csnk2a2, Ttc21b, Tbx18, Zmat2, Hmgn2, Spcs1, Mybphl, Eny2, Trappc10, Adarb1, Rap1gap, Mllt10,
Polr1has, Rhog, Igsf9, Gtse1, Mink1, Rab6a, Slc39a6, Rmp64, Snx17, Anapc13, Rpusd4, Arhgef40, Sigmar1, Urb2, Kcnab3, Rin2, Tubgcp2, Trib1, H3c2, Nsa2, Dnajc5, Zfp142, Prkcz, Dicer1, Hint3,
Il17rc, Plekhh1, Cirbp, Rbm27, Ampd3, Klrb1a, Adsl, Zbtb25, Cox20, Sft2d1, Ms4a5, Klhl29, Stk25, Cdk13, Luc7l, Nsun6, Gdf9, Scrib, Rnf14, Cebpa, Gphn, Cfap54, Cnksr1, Ttn, Ndufb11,
Tmem109, Gjc1, Ezh1, Six1, Fam43b, Txnrd2, Arid4b, Pfn1, Tepsin, Mgat2, Sf3b4, Nol12, Hs6st2, Emx2, Snrnp200, Itpkc, Hdhd3, Purb, Atg4b, Zfp706, Ddhd2, Srsf2, Rln1, Ago3, Akr1c20,
Smc2, Kazald1, Shisa5, Tlcd3a, Ccbe1, Dpp8, Kdm5a, Fyco1, Gtpbp6, Hp1bp3, Mapk3, Aox1, Gemin2, Spata31e2, Kmt2e, Srek1ip1, Slc26a11, Akap9, Spg21, Paip2, Chmp3, Cpsf6, Lgals3bp, Tcf24, Cpq,
Zfp703, Kcnh2, Gm17324, Rnf217, Tcof1, Pacs2, Zfp1006, Cmtm6, Cox5b, Tra2b, Strbp, Itga2b, Uso1, Wipf2, Rilpl1, Atad2, Parvb, Spef1, Opcml, Smn1, Kcnq5, Dguok, Uba52, Cnot7, Ldah,
Dido1, Rhoq, Stk10, Nasp, Fam20a, Maged1, Egr1, Chmp2a, Stt3b, Mctp1, Ctc1, Morn5, Scg3, Igsf9b, Smg8, Myl4, Slc15a4, Fkbp5, Rpl36a, Ecsit, Lyrm4, H2bc18, Rps20, Ppp1r7, Hspd1,
Itih3, Lrp2, Rchy1, Hspa2, Vps16, Abcb8, Epha2, Nfxl1, Fntb, Ficd, Ca14, Slc25a25, Schip1, Map4k4, Taf4, Ing5, Mcc, Brme1, Bccip, Zfp513, Pabir1, Lpp, Vps13c, Mtco2, Pum2,
Mettl26, Selenot, Dnajc11, Hdgf, Cbx4, E2f8, Asap2, Cnot1, Zfp664, Dmwd, Znfx1, Pcolce2, Pdgfa, Arl6, Tceanc2, Stk36, Nup37, Tle2, Spata13, Chd8, Sqor, Farp2, Srd5a3, Ago1, Iqsec1,
Polr3b, Nudt21, Rpl15, Usp4, Ms4a6b, Rnf4, Sav1, Ccdc136, Hsd17b7, Rmdn1, Zfp26, Klhl2, Scoc, Lrig2, Rbm7, Akr1c14, Tmem200b, Usp16, Noc3l, Catip, Pianp, Lrp1, Parp11, Zfp639, Tcf3,
Ptger4, Sdhaf3, Dync1li2, Slc25a32, Relch, Gm3625, Pom121l12, Icmt, Golm2, Smndc1, Ang, Usp21, Arl15, Timm8b, Rabif, Fam43a, Ank3, Adpgk, Capn15, Tmbim6, Ap5s1, F7, Chchd2, Bad, Rnf6,
G6pc3, 1700020N01Rik, Pds5b, Eef2, Prr11, Lrr1, Clptm1, Glipr1, Nudcd2, Eef1a1, Otub1, Bnc1, Pld5, Foxc2, Rbx1, Cryl1, Slco3a1, Brk1, Pbx4, Nme1, Slc4a8, Letm2, Rbm48, Hs3st3b1, Rnase4,
Sec24b, Lsm14a, Cebpd, Ambra1, Pdk1, Cpne2, Hspa14, Arl3, Mapre2, Comp, Snrpc, Zfp322a, Ap1g1, Crb2, Eif2a, Atg10, Prkag2, Supv3l1, Dnah17, Slc18a3, Crlf1, Cfap263, Psmd9, Supt20, Stt3a,
Smarcal1, Kctd20, Btbd9, Ddx49, Cenpx, Hivep2, Ptbp2, Ext1, Shmt1, B9d1, Gm10715, Msl1, Nkx6-2, Epdr1, Ephb6, Bckdk, Lrit3, Sfxn2, Cit, Fut8, Tmem68, Mrtfb, Epm2a, Fzd3, Rbbp6,
Terf2ip, Eno1, Ppp6r3, Hdac6, Snrk, Crnkl1, Ctnnd1, Dhrs7b, Tsc1, Twf1, Mpc1, Gdnf, Pla2r1, Kcnh1, Cyp51, Gm20441, Mrpl41, Atp13a2, Mat2b, Midn, Cep120, Vps13d, Ptprj, Zfp988, Stx4a,
Kctd13, Hnrnpul2, Rpl38, Pot1a, Kdm3a, Tspan5, Atad2b, Cep350, Hmbox1, Oaz2, Dnaja1, Tbc1d5, Zfp362, Ppp1r12c, Fancl, Siral2, Igf2bp2, Bsg, Nanp, Lgals9, Sec24d, Ltbp2, Scrn1, Tprkb, Col5a1,
Sntb2, Dpy19l4, Sin3a, Svil, Pgm5, Fam3a, Zfp397, Ddias, Wsb1, Ebf2, Pfdn6, Cul9, Ywhaq, Cyp2u1, Zbtb8a, Ehd3, Mapk4, Pdgfc, Snap91, Tada2b, Irak4, Man1b1, Ppfibp1, Syvn1, Atp9b,
Akt3, Ankrd24, Tigit, Abl1, Upp1, Nme9, Zer1, Rybp, Arf1, Tmem65, Ppp1r14b, Kbtbd4, Gtf2f1, Slc30a7, Ddx52, Plekhm2, Alpl, Coq3, Nek1, Vill, Large2, Cfap20, Usp10, Atp5pd, Ube2j2,
Rbp7, Usp42, Cpm, Zfp975, Slc7a8, Zeb2, Cercam, Grk6, Me1, Dlg1, Rps7, Galr3, H2ac11, Lrp11, Taf15, Cdc42se1, Cat, Usp3, Misp3, Bcl7a, Armc8, Nedd9, Ino80d, Aatf, Fhod1,
Srsf3, Slc4a1ap, F2rl1, Lama5, Cox5b-ps, Ehd2, Dennd6a, Nipsnap3a, Irak1bp1, R3hdm2, Hmgxb4, Sart3, Mrpl51, Pigc, Tcaf2, Phyhd1, Ep400, H2bc12, Myg1, Prkar2a, Mrpl13, Phlpp1, Cyp1b1, Habp2, Dgkq,
Slfn9, Rab13, Yaf2, Plxna1, Nit1, H3-3a, Decr2, Aldh3a2, Rpl3, Fbxw9, Ptpra, Usp54, Prdm12, Haspin, Aloxe3, Ak3, Htatsf1, Lhfpl2, Otud7b, Tgds, Acly, Gpr6, Exoc2, Sucla2, Prpf38a,
Slc6a4, Tmcc2, Zfp3, Rps15a, Wdr83, Slx4ip, Maskbp3, Vars2, Trp53rka, Rpl22l1, Supt4a, Slc43a2, Gga1, Rps6, Epha7, Trabd2b, Fancm, Snrpe, Klhdc8a, Zfp568, Plcd4, Mrpl40, Ndel1, Srsf6, Osbpl6,
Rxrb, Stard9, Gpam, Tm7sf3, Pih1d1, Lyrm2, Errfi1, Mrps18b, Agpat1, Mtnd2, Doc2a, Cstb, Il3ra, Uqcrfs1, Mcm3ap, Zeb1, Atxn2, Dsn1, Unc5d, Zscan21, Ilf2, Gm9903, Tomm7, Mmp11, Hdac7,
Pfdn5, Zbtb6, Fndc3a, Irf2bpl, Setd1b, Mad2l2, Prmt8, Sez6l, Dap, Wwox, Dffb, Afap1, Pbld1, Tnnt1, Gm1043, Tomm6, 2810408A11Rik, Thap4, Lars2, Mblac1, Gdi1, Duxf4, Acad9, Dbnl, Smarcd1,
Pou3f3, Arhgef2, Serpinb1a, Sema7a, Nup85, Sec14l1, Lrrc51, Exosc8, Timm9, Sepsecs, Rsph3a, Gcsh, Tmem91, St7l, Cdon, Rsl24d1, Ercc2, Dtl, Fez2, Atf6b, Zfp68, Prdm9, Ctu2, Tmie, Mtnd1,
Mt2, Ccnl1, Sh3gl2, Farp1, Rtn4rl2, Nceh1, Clcf1, Yif1b, Usp5, Phf20, Loxl4, Mettl5, Pcyox1, Creb1, Slc39a13, Hsp90b1, Atpsckmt, Dync1li1, Appl2, Kcng3, Slc9a8, Commd3, Nkiras1, Arhgap35, Pus3,
Armc10, Samtor, Gm10801, Slc38a6, Slc25a5, Ptger1, Trmt5, Trrap, Fbrsl1, Mrpl46, Pam, Cand1, Tdp2, Kif26a, Slc39a8, Acvr1, Zfp609, Matk, Kif18a, Npat, Rps3, Ube2d2a, Lasp1, Nap1l1, Psmc3,
Pam16, Lef1, Sinhcaf, Mast4, Med13, Mrps35, H1f0, Hmmr, Ggta1, Poldip3, Peak1, Slc25a46, Psmg1, Synpo, A930002H24Rik, Srp14, Slc35a4, Npw, Tnni1, Cav2, Cd164l2, Als2, Lima1, Ash2l, Ubac2,
Bmpr1a, Rmi1, Psmg4, Gsap, Fancc, Cfap126, Shisa6, Ska2, Cdc34, Pknox1, Ecm1, Psmc3ip, Serinc5, Prrc2c, Gtpbp2, Serhl, Tyms, Rbck1, Leprotl1, Sumf2, She, Zmynd12, H2bc7, Eif5, H1f4,
Asxl2, Klhdc2, Tent4a, Casp12, Ccn2, Tmem89, Alg11, Gstp1, Ndufb6, Eapp, Mrpl16, Hars1, Dab2ip, Rab21, Lhx3, Bbs2, Dbndd1, Pf4, Foxf2, Septin10, Elfn2, Gmcl1, Rpap1, Ccdc137, Exosc9,
Plscr1, Pdzrn3, Zwilch, Tal1, Hhat, Mpzl1, Chst5, Ano6, Zfp414, Dhx40, Golga1, Neurl4, Ibtk, Sgo1, Pik3cg, Kpna2, Rfx3, Rasl11a, Dr1, Rnf141, Gpatch2, Hnrnpr, Shisal1, Bambi, Ppara,
Mier3, Pts, Setd3, Arhgdib, Ice2, Vars1, Xrcc2, Pigw, Csnk1g3, Cyren, B3galnt2, Cfap100, Prr5, Kansl2, Krit1, Pex1, Vcf1, Gpr137, Ptpn11, 9430015G10Rik, Celf3, Duoxa2, Bcas3, Mrpl21, 1810049J17Rik,
Itsn2, Gamt, Plcd3, Mc4r, Coil, Rpl34, Tgfbr1, Ecel1, Acsl1, Ahcyl1, Osbp, Ctdnep1, Fam161b, Prnp, Alyref, Carm1, Nelfb, Mafg, Trmt1, Vwa8, Lpin3, Gnl1, Morf4l2, Madcam1, Mfap3l,
Sfpq, Kctd18, Ggct, Snap29, Lhx4, Rnf214, Fadd, Adamts6, Ran, Draxin, Mtx2, Lsm2, Tubgcp6, Retreg1, Pten, Apbb2, Rps12, Yif1a, Arhgef37, 2410002F23Rik, Spart, Lrrc41, Asnsd1, Rpl27, Adcy7,
Tnfaip3, Fen1, Nudt6, Etv6, Zhx2, Dzank1, Itfg2, Foxp1, Zfp605, Pcgf3, Nrp2, Ptprd, Tor3a, Wdr91, Anxa3, Fads2, Wdr25, Khdrbs1, Ikzf3, Dlx1, Ufd1, Arfgap3, Pcdh15, Zfp36l1, Wwc2,
Ptbp3, Kcnma1, Nadsyn1, Bmp2k, Or10g3, Ptbp1, Magt1, Commd2, Hnrnpl, Chd9, Nfyc, Grcc10, Sema6d, Epb41l1, Cwc15, Ncbp1, Zfp943, Pfn4, Ppa2, Zfand5, Wrap53, Rbm5, Stxbp5, Mtrex, Zmym2,
Oxtr, Ift80, Prdm4, Acot3, Emc7, Ppt2, Ggnbp2, Rims4, Hlx, Cln5, Irgq, Lnpep, Terf2, Gopc, Rnf215, Fam110c, Tmeff1, Gse1, Nfic, H2ac4, Lhx9, Abhd2, Enc1, Polr2m, Sod1,
L3mbtl2, Rbm17, Adap1, Cnih4, Nfe2l1, Mdga1, Cux2, Tsg101, Mtbp, Gtf2e2, Ndrg1, Psen2, Csmd3, Tnrc18, Lcn5, Lyzl4, Dll1, Gpr137c, Mocos, Traf1, Cdkn3, Spata6l, Ap2b1, Arhgap23, Prss16,
Zhx3, Fam117b, Arhgef38, Nt5c2, H2bc4, Rmdn3, Slc12a3, Ppp2cb, Ninl, Ncapg2, Mcrs1, Kif1a, Cdk12, Tmem178b, Drd1, Tgfb1, Pigo, Vezf1, Pank1, Med1, Mrps25, Tor1aip1, Dock7, Cox7c, Jarid2,
Sntb1, Rrp12, Galnt10, Poli, Ggcx, Ube2r2, Myh10, Elane, Dbil5, Fdps, Cyb5d2, Topors, Cpsf1, Rb1cc1, Canx, Zdhhc8, Foxi3, Nsrp1, Slc13a5, Prdm15, Lrriq3, Tmed5, Hoxd3, Bloc1s3, Ipo5,
Ptges2, Atp6v1d, Nsun4, Ociad1, Sbk1, Lrwd1, Usp39, Zfp518a, Apbb3, Usf2, Tefm, Atg9a, Tm9sf3, Acbd4, Sh3bgr, Tmem114, Slc25a3, Alyref2, Impa1, Ctnna3, Fkbp4, Vps35, Hmgb3, Rcbtb2, Tsacc,
Fiz1, Rap1gap2, Arhgap31, Ppif, Dnal1, Hmgcr, Extl2, Wwtr1, Rerg, Podxl2, Nop14, Pik3r2, Pcdhgc3, Ube2m, Rims2, Pou2af3, Clk4, B230307C23Rik, Fis1, Rnaseh2c, Folh1, Nfkbil1, Slc17a7, Fbxo4, D2hgdh,
Nfix, Taf9, Tsen34, Rpusd2, Pkp4, Zfp646, Col6a2, Usp28, Utp14b, Prkcb, Dusp3, Opn1sw, Sirt7, Fuca2, Tenm3, Hdhd5, Necap2, Grhpr, Cflar, Mepce, Tdp1, Parp10, Ankrd16, Dlgap3, Ubl7,
Gm4131, 1810062G17Rik, Gm5468, Esrra, Il12a, Plekhg5, Vamp4, Vwf, Snai2, Gpr85, Rabepk, Spaca6, Adamts1, H2ac23, Bcl2l12, Mis18bp1, Spmip6, Tmem184a, Mettl3, Cfap52, Kcnk2, Zfp668, Mlf2, Fpgt, Tsn,
Pramel12, Pacrg, Hrk, Eif2ak4, Fgf2, Pak2, Smc5, Ncapd2, 4930408O17Rik, Ice1, Nup133, Cenpf, Wdr43, Hyls1, Tmprss6, Rps3a1, Kri1, Kiaa1522, Pdk4, Sh3rf2, 6430550D23Rik, Rpl7l1, Stx11, Prmt5, Sec23b,
Eepd1, Ddx19a, Ap4b1, Myef2, Bzw1, Wdr11, Zfp871, Taf5, Parp14, Slc9a2, Vsx2, Ikbkg, Creb3l1, Zdhhc7, Xirp1, Raly, Exoc5, Cep192, Mob4, Scube3, Erich3, Thg1l, Rad21, Atf7, Tet2,
Sf1, Htr7, Arfgef2, Kat6b, Srf, Ndufa12, Samd8, Slc7a10, Cfap70, Setd5, Zkscan17, Polr2b, Dbn1, Pip4k2b, Tmem267, Mynn, Zbtb1, Atp6v1g2, Pdrg1, Nadk, Zfp277, Shox2, Zic4, Vstm5, Hnrnpk,
Slc35e2, Api5, Cdc14b, Uqcrc1, Retsat, Gm20604, Prex1, Nexn, Smc1a, Tmem184c, Timm29, Zfp958, Supt5, Ccdc138, Ankrd12, Rab4b, Ccdc38, Itgb5, Hectd2, Polr3e, Elf4, Pogz, Bcl9, Ttc41, Wnt3a,
Myo19, Cttn, Tmem80, Lgr6, Wasf1, Lamtor3, Usp53, Ptma, Maml1, Spink10, Sphk1, Patz1, Kif2c, Ect2l, Crtac1, Utp3, Uqcc1, Gtf2h3, Mtnap1, Adamts10, Six3, Fhl2, Sltm, Metap1d, Cop1,
Ift56, Sntg1, Scand1, Fer1l4, Hoxa4, Pink1, Fbxo5, Kif14, Vamp1, Gdi2, Odf4, Foxa3, Cant1, Nrxn1, Nvl, Sdk2, Eif2b2, Ccdc28a, Klhdc3, Lrpprc, Nsmce4a, Pitpnm2, Mcm4, Prpf4b, Smarcd2,
Nudt22, Zmym1, Zfp629, Nob1, Fip1l1, Srrm3, Helz2, Supt3, Litafd, Gls2, Ldb1, Mtnd5, Ccdc148, Map2k1, Tbc1d10b, Pirt, Orc3, Hexim2, Vegfc, Zcchc7, Numbl, Cetn4, Smarcb1, Gosr2, Septin11,
Exo5, Poglut3, Immt, Mymx, Hrh3, Nr2c2, Adgrl3, Sike1, 1700069L16Rik, Eif2s3x, Bloc1s6, Rnpc3, Pitpnm1, Mzt2, Btbd19, Cdk18, Skp2, Apaf1, Wdr24, Mia3, Arhgef17, Phf21a, Pax2, Selenom, Tmem132a,
Fbxo8, Vdac2, Igf2r, Kcne1, Ctdspl2, Mmd2, Tomm40, Ensa, Dusp15, Vps52, Nr2e1, Ccdc18, Trdmt1, Rps19bp1, Fcho2, Acot8, Hpf1, Kirrel3, Dnajc7, Cog3, Stag1, Meis2, Dock5, Ppdpf, Cacnb1,
Wnk1, Lancl2, Ddx46, Cilp2, Alas1, Ramac, Gng5, Cox18, Enox2, Bdnf, Mfsd1, Chi3l1, Paxip1, Clasp1, Trim36, Tmem106a, Slc10a7, Ap4e1, Tcta, Zfp41, Degs1, Ten1, Rnf31, Camk2d, M1ap,
Mast1, Abhd6, Arl5b, Ccne2, Pon1, Sec61a1, Dusp4, Tox4, Pex11g, Foxk1, Mlana, Gbe1, Nxn, Bcs1l, Hcrtr1, Ahsa1, S100pbp, Msl2, AU040320, Stat3, Timeless, Exo1, Dedd2, Trnau1ap, Adrb2,
Itgbl1, Rac1, Zfp9, Phactr4, Gdpgp1, Pemt, Thrap3, Sult2b1, Pus7l, Kif1b, Frmd4a, Tsga10, Tmem247, Amfr, Ppp2r3d, Efemp2, Pax9, Wdr4, Acot13, Irf2bp2, Nifk, Hagh, Thsd4, Elf1, BC034090,
Il7, Idh3g, Ch25h, Nck1, Cggbp1, Uros, Otulin, Usp34, Eno4, Ephb3, Traj30, Fchsd1, Bmper, Lbr, Ptprg, Nr3c2, Arhgef15, Eif4g2, Dip2b, Izumo1, Psmg3, Hsdl2, Agps, Nup214, Gna11,
Isca1, Ccdc110, Fryl, Snx15, Snx29, Stn1, Myo7a, Lrrc8d, Alkbh3, Cgas, Nfkbid, Arpc1a, Pgrmc2, Ddx3x, Tank, Pde4dip, Tmem138, Phtf1, Fam171b, Pfkp, Trappc12, Lzic, Ube3a, Atp6v1b2, Chchd1,
Lrrcc1, Tatdn2, Alg5, Nosip, Tns3, Il4i1, Sema4d, Dusp1, Nucb1, Sfxn5, Ms4a10, Tpst2, Acot11, Scaf1, Sertad4, Kcnj2, Fbn1, Nsd2, B3gat3, Hsf3, Mcf2l, Lin9, Teddm2, Lrba, Ap3b1,
Pdgfra, Nup50, Dtd2, Obi1, Tst, Eogt, Mad1l1, Zfp260, Runx1t1, Itgb3bp, Fanci, C2, Kpna4, Polr3f, Chm, Alg9, Cdhr4, Elp6, Smim13, Cops6, Lrp5, Hoxd9, Pwwp2a, Mob3b, Pbx3,
Dcaf8, Orai3, Zbed4, Gm27029, Stat5b, Fos, Mroh8, Cables2, Dnajb12, Magea14, 2210016L21Rik, Usp36, Vegfa, Wdr6, Mpnd, Hif1an, Dnaja2, Septin1, Syde2, Cdk16, Ppcs, Rfc2, Cilk1, Cdc27, Peli1,
Mef2d, Crebzf, Cdiptos, Ppp1r13l, Cbx5, Calhm1, Smagp, Ano5, Zdbf2, Nav1, Fam131b, Hps3, Ciapin1, Sgf29, Lmnb1, Phip, Or1o4, Tfb1m, Fbxw4, Erap1, Bgn, Foxred1, Ifnar2, Tmem94, Gpr63,
Metrn, Atg2b, A330070K13Rik, Hyal3, Sra1, Moxd1, Bfar, Tubb6, Ppp1r35, Arfgef1, Fmn1, Hist1h2ap, 5730596B20Rik, Ndrg4, Gstcd, Ptdss2, Ccdc92, Cep68, Cnp, Lmbrd2, Prm3, Rapgef3, Hsd17b4, Zfp560, Dna2,
Acsf3, Uba1, Slc11a1, Rgs19, Rbbp5, Tfeb, Zfp119b, Zfp36, Zfp689, Rap1gds1, Ca11, Hapln2, Herc3, Zfp638, Polr2e, Ddx39a, Psmd2, Actb, Tmem268, Adprh, Tbc1d2, Pnkd, Kmt2d, Upf3a, Shb,
Btbd8, Kctd5, Cln8, Nfil3, 1700001O22Rik, Cdk10, Nfkb1, Anapc10, Tex13b, Mex3d, Timm17a, Dynll1, Dhrs7c, Gm21738, Coro1a, Zfp24, Selenbp2, Utp11, Poglut2, Gabarap, Col6a3, Cmtr1, Zmynd8, Cisd2, Cops8,
Rufy2, Arhgef26, Retreg2, Pate2, Ulk2, Zfp770, Mavs, Egfem1, Ctbp1, Rfx7, Mdm2, Dlx2, Pomt1, Nucks1, Rtf2, Tert, Mrpl38, Ttc19, Minar1, Ppie, Kcnc1, Plk2, Rhbdd3, Kifc5b, Sowahb,
Rab40c, Nalf2, Mbd2, Fubp1, Bend6, Pheta1, Zfp512b, Ncoa2, Lmnb2, Chtf18, Cdadc1, Gpr45, Pop1, Serinc1, Tardbp, Sez6, Wdr46, Mab21l4, Ppp1r12a, Mrtfa, Dusp14, Alg14, Carhsp1, Dnhd1, Gapdh,
Col3a1, Ganab, Prmt6, Traj34, Pld3, Rptor, Lamb3, Rrbp1, Wasf2, Atg5, Zdhhc4, Ube2d3, Cbll1, Dnajb1, Psmd11, Pcnp, Gid4, Matn4, Lrrc8b, Csnk1d, Pcdh18, Grk2, Ksr2, Chid1, Atox1,
Hook2, Ube2q1, Tatdn3, Ptpn13, Sema3e, Rplp0, Dhrs7, Dhcr7, Mettl21a, Fbxw2, Slc6a9, Dcaf13, Kiaa0895, Fgf20, Tmem107, Glra1, Mapk11, Vax1, Adipor1, Ephb4, Hsd11b1, Mrm2, Aldh7a1, Polr2h, Calm2,
Tubd1, Apoe, Grip1, Whrn, Mapk14, Cpt2, Mrpl1, Wnt10b, Gmeb2, Krt14, Naa10, Rbpj, Garin5a, Hlf, Depdc1b, Nucleolin, Acat3, Cfap410, Nwd1, Pagr1b, Vps41, Tcp1, Comtd1, Hoxa10, Acat2,
Vamp8, Spata24, Narf, Gm973, Slk, Egln3, Fdxacb1, Apbb1, Mamdc4, Mrpl53, Mllt11, Dusp13, Sv2a, Tti2, Fam91a1, Klhl28, Rps29, Eme1, Rab11a, Lrrc30, Ddx59, Efna3, Hnrnpdl, Snrnp35, Wdsub1,
Arl4c, Tjp1, Ddx41, Polg2, Rala, Slc46a1, Ca12, Memo1, Tmem168, B3glct, C1qtnf12, Slc29a2, Dsel, Mroh1, Ints3, Cert1, Commd10, A530084C06Rik, G6pdx, Zxdc, Qdpr, Ranbp6, G430095P16Rik, Kbtbd7, Tsc22d1,
Tmem237, Gm29609, Psma2, Pax5, Ahi1, Def8, Mapk15, Gm5113, Surf6, Pla2g6, Atr, Xrcc6, Tm9sf2, Rapgef1, Fpgs, Rcor2, Rps6kb1, Sdha, Ormdl2, Pa2g4, Iqcb1, Psmd6, Krt17, Dmpk, Arid3a,
Ppm1a, Dlx6, Elp2, Tmem132b, Syncrip, Zc3h4, Etv4, Mrps14, Aspscr1, H2ac15, Grk4, Rps8, B4galt6, Pax6, Abca7, Iffo1, Tmem62, Npepl1, Sars1, Krt5, Abhd8, Ubl5, Ttc8, Slc25a19, Mblac2,
Grin2c, Cacybp, Luc7l3, Cadm4, Atg4d, Oxnad1, Tmem129, Slc6a16, Eif4g1, Rsbn1l, Rbbp4, Ptpn21, Hars2, Arih1, Rbm4b, Septin8, Cpeb2, Ammecr1l, Deup1, Ciao3, Dux, Hdac5, Tnfsfm13, Cdc37l1, Plekhm3,
Jun, Ninj1, D7Ertd443e, Nes, Ezr, Cplane1, Paip1, Tcl1b1, Pax8, Wnt16, Ccdc157, Snap47, Zfp160, Golga3, Hoxc9, Ccdc124, Lyrm1, Slc35b3, Senp8, Smim10l1, Crmp1, Cdh2, Lgals8, Tom1l1, Sil1,
Baiap2l2, Scaf8, P4htm, Fto, Aasdhppt, Ddx42, Spaca7, Spred1, Rbl2, Nrg3, Tob2, Mcrip2, Rasef, Thoc1, Stk32c, Rnf145, Ugp2, Cops3, Cspg5, Usp22, Txn2, Zfp462, Klf7, Enoph1, Aldh1a2,
Pinx1, Kmt2b, Ncdn, Map7d1, Ankrd29, Hsd17b8, Pacsin3, Srgap3, Spata31f3, Dbp, Eif3a, Nme6, Pkn1, Dnajc24, Mzt1, Rpap3, Spc24, Pla1a, Unc13a, Lrrc8a, Sox8, Man2a1, Rxrg, Stap2, Flrt2,
Cep72, Apex1, Tmub2, Cdk8, Xrcc5, Impact, Mrpl18, Herpud1, Zfp410, Nucb2, Itfg1, Pmp22, Ppp2r5b, Mtln, Sf3b6, Erbb3, Vcf2, Ubl3, Gabrb3, Mcl1, Dvl2, Rlf, Rpl4, Kcnk6, Stard10,
Gm20422, Snai1, Lrrc47, Prom2, Apc2, Gm42878, Il27ra, Pfkfb2, Plagl2, Dph5, Usp49, Plscr3, Ccny, Drc8, Atp6v1h, Aste1, Zfas1, Smarcc1, Phyh, Alkbh4, Tuba1a, Myl6b, Rab34, Bag1, Yjefn3,
Tpmt, Poldip2, Tbc1d7, Sptssa, Rab28, Slc43a1, Anpep, Gper1, Slc30a3, Cimap1d, Kctd10, Il4, Chordc1, Stip1, Pura, Gspt1, Cdca7l, Klf13, Zbtb20, Arhgef12, Obsl1, Swt1, Dynlrb1, Vhl, Shc4,
Plk4, Slc29a1, Ssc4d, Xiap, Rab11fip1, Rbm38, Ifi44l, Mdc1, Mgme1, Gm20449, Ufl1, Nuak1, Gtf2a1, Pole4, Cabin1, Atp5me, Afg1l, Rcor1, Pgls, Pfn2, Rpl6, Tns1, Tlcd2, Ddi2, Als2cl,
Antxr2, Gm10718, Uap1, Ddx55, Nkx1-2, Prkag1, Rpl27a, Wtap, Sde2, Rps14, Col1a2, Ano10, Mpc2, Coa3, Dus1l, Ubxn8, Acbd6, Coq10b, Spo11, Tnrc6c, Selenon, Dapk3, Timm13, Txn1, Nek6,
Dhdds, Baz1b, Dhps, Fbxl7, Cryz, Pank2, Rtn4r, Rev3l, Hand1, Acoxl, Cep95, Cep170, Asb1, Rfc3, Dnase2a, Sh3glb1, Zfp771, Il6st, Cdc50b, Lysmd1, Endov, Dcph1, Szt2, Hs6st1, Ces5a,
Gid8, Sim1, Moap1, Cd44, Rps27a, Siglece, Eif3m, Cdca2, Kcnab2, Kif13a, Dap3, Ubxn6, Lmln, Trbj1-5, Klf2, Gm10382, Huwe1, Dgki, Mms19, Knstrn, Rnf146, Psme2, Mgst3, Gcnt4, Herc1,
Suclg2, Ints12, Flot1, Ikbip, Nus1, G3bp1, Sprtn, Bmpr1b, Parp6, Stxbp3, Nr5a1, Spryd3, Dpf1, Fbxo32, Arf2, Gabpb1, Ca2, Mad2l1bp, Rdm1, Adgrg1, Serpinh1, Dcp1a, Aqr, Vmn1r219, Dis3l,
Gpn2, Ap4s1, Cenpw, Kalrn, Iscu, Zfp113, Bltp1, Abcg2, Arhgap21, Hmgb1, Jrk, Actr3, Eefsec, Rfx1, Trpc1, Slc8a3, Dcaf10, Synj2, Uspl1, Slc3a2, Rgmb, Fer1l5, Cltc, Ehmt2, Tgs1,
Donson, Marchf2, Runx3, Eif2ak3, Ptk2b, Ahsa2, Piezo2, Stx7, Gpn3, Fibp, Mtch1, Dnajb4, Oxct1, Msmo1, Ankmy1, Arhgap4, Hmgcs1, Zfp658, Nrap, Zfp622, Cep126, Cyb5d1, B4galt3, Sp9, Tbx4,
Ilk, Calm3, Flcn, H2ac13, A230072I06Rik, Kdm2b, Daxx, Mrps16, Mrpl49, Asphd1, Ptk2, Eif2b1, Entrep3, Hmg20b, Frat2, Rgs6, Rbm4, Prkdc, Prdm16, Dnaaf19, Mllt1, Vma12, Isl2, Ccdc85b, Dexi,
Hcfc1, Rfc5, Tram1, Pdcd4, Maea, Slc34a3, Tm9sf4, Polr3d, Haus6, Ppp2r5a, Rap2a, Rnf111, Gnb2, Zfpm2, LTO1, Naxd, Ces1d, Sf3b3, Ube2e2, Slc24a3, Ostm1, Arhgap12, Emg1, Nudt1, Mtnd6,
Nptx1, Mtmr10, Rasa4, Bod1l, Cep104, Crygn, Parl, B4galnt3, Nppb, Mpp2, Cfap69, Tbc1d23, Gpr65, Sys1, Sh2b1, Smg7, Gnpda2, Galntl5, Zfp707, Napepld, Gabbr1, St8sia6, Nova1, Foxo6, Tor1aip2,
Naa25, Ap1m1, Dtx4, Actc1, Tcfl5, Lrrk2, Fam8a1, Spag7, Atp8b2, Mtif2, Gm3739, Zc3h6, Mtcl1, Ccdc50, Zfp593os, Cuedc1, H2ac22, Golim4, Krr1, Rpn2, Gsto1, Hibch, Lonp2, Phf12, Troap,
Niban2, Mgat5b, Tmem143, Mff, Usp32, Gypa, Ywhag, Mal, Llgl2, Son, Nr2c2ap, Fgf8, Myh7b, Prkar1b, Macroh2a1, Fkbp7, Arhgef5, Hid1, Glmn, Zfyve28, Rnf138, Disp2, Ncbp2as2, C1qbp, Irgm1,
Ttc29, Zfp526, Gpbp1l1, Trp53inp2, Fgf15, Eif2b4, Mfsd11, Zbtb7c, Ndufa11, Ptdss1, Fam229b, Ugdh, Creb5, Ndufs3, Gfm2, Vwa2, Atp5mc3, Jsrp1, Dnajc27, Fbxo33, Adck1, Ovol1, Hcn4, Brix1, Mettl25,
Rpl12, Fgf9, Tmsb4x, Cpsf2, Tnrc6a, Gak, Chd1l, A4galt, Btg1, Mars1, Lzts2, Rpl30, Abcf3, Cabp7, Hoxc5, Agpat5, Arhgef9, Dtwd2, Tdrd5, Chpf2, Btg2, Ppig, Shank2, Rpl10, Hsp90aa1,
Rpl9, Ptp4a1, Fignl1, Fosl2, Rbm25, Zfp282, Ttc7, Plscr5, Iqch, Itgb1bp1, Mbd5, Ptprs, Ncor2, Osmr, Pitx2, Adprm, Plxna2, Mrrf, Zdhhc3, Zzz3, Npff, Stx16, Sema6a, Afg2a, Rsrc1,
Epn1, Sema4b, Rab18, Triobp, Sstr5, Nbr1, Hoxd8, Gulp1, Ppp1r12b, Tstd2, Tnk2, Acacb, Setbp1, Rrp7a, Zfyve26, Zfp511, Wdr70, Dtymk, Ssbp2, Pld2, Efcab11, Sacs, Nup210, Trim32, Scai,
Fbh1, Zfp30, Kcnj4, Nrm, Hmx3, Rtn4rl1, Stard4, Ttc39a, Lyar, Farsa, Uggt1, Traj33, Eif1, Nat8f1, Agbl3, Pop7, Akap7, Ttll10, Heatr3, Fbxl6, Ltk, Tut4, Trim37, Ino80c, Vps51,
Glud1, Tbcb, Trappc9, Zfp109, Clcn7, Trnp1, Ppp1r8, Cmklr1, Spindoc, Kdm4c, Pabpc1, Tecpr1, Adh5, Frmd5, Ccdc121rt3, Bbs9, Selenoh, Slc25a53, Nt5c3b, Zfp346, Flywch1, Slc37a2, Rnf150, Cdk5, Ccdc127,
Pdss1, Arl14ep, Col9a3, Tle1, Igf2bp1, Kansl1, Pkdcc, Fmc1, Hoxa6, Btnl2, Cnot10, Ifngr1, Armcx5, Wars1, Stam2, Lsm5, Senp1, Tnpo2, Insr, Kdm8, Nub1, Bhlhb9, Cdnf, Rexo4, Eef1g,
Acsf2, Rbfa, Septin7, Gskip, Pwwp3a, Sec11c, Zfp35, Snapc3, Elob, Kctd15, Mrpl58, Stx18, Depdc5, Ubxn1, Odf2, Mks1, Elfn1, Cdca7, Heatr5b, Myo1g, Prickle2, Ttc4, Taf4b, Eif4e, Cenpk
